Gene set: Pharyngitis
Species: Homo sapiens
Database: Enrichr library Jensen DISEASES
Set type: genes associated with a disease
Resource: http://diseases.jensenlab.org/

Genes (17):
CD40LG, CD79A, CRP, FAP, HSF4, KSR1, MEFV, MVK, MYOM2, NLRP3, OMA1, P3H2, PDE12, RHNO1, SNORD47, SUCLG2, ZKSCAN5
